# PMC7133116 F2

Organism: Homo sapiens
Source: Enrichr library PFOCR Pathways 2023
Set type: genes read from a pathway figure of a published paper
Resource: https://pfocr.wikipathways.org/

Genes (10):
EDA, FBP1, FBP2, HPR, PDHB, PFKL, PGP, RPE, RPIA, SDHA

Study: PMC7133116
